Relations of Homo sapiens PACC1 in curated interaction databases, through Pathway Commons

PACC1 interacts with A4GNT (BioGRID) [PMID 26186194]; ARFGAP1 (IntAct/BioGRID) [PMID 28514442, 33961781]; ARFGEF3 (IntAct/BioGRID) [PMID 28514442, 33961781]; ARMCX3 (IntAct/BioGRID) [PMID 28514442, 33961781]; ASIC4 (IntAct/BioGRID) [PMID 28514442, 33961781]; ASPHD2 (IntAct/BioGRID) [PMID 28514442]; ATP12A (IntAct/BioGRID) [PMID 28514442, 33961781]; ATP13A1 (BioGRID) [PMID 33961781]; ATP1A3 (BioGRID) [PMID 33961781]; ATP2C1 (BioGRID) [PMID 33961781]; BZW1 (IntAct/BioGRID) [PMID 28514442, 33961781]; BZW2 (IntAct/BioGRID) [PMID 28514442, 33961781]; C19orf25 (IntAct/BioGRID) [PMID 28514442, 33961781]; CANX (BioGRID) [PMID 35271311]; CDK5RAP3 (IntAct/BioGRID) [PMID 28514442, 33961781]; CHRNA4 (BioGRID) [PMID 33961781]; CHRNB2 (BioGRID) [PMID 33961781]; CISD2 (IntAct/BioGRID) [PMID 28514442, 33961781]; CKAP5 (IntAct/BioGRID) [PMID 28514442, 33961781]; COMMD3 (IntAct/BioGRID) [PMID 28514442, 33961781]; CSE1L (IntAct/BioGRID) [PMID 28514442, 33961781]; CTXN3 (IntAct/BioGRID) [PMID 32296183]; DAB2IP (IntAct/BioGRID) [PMID 28514442, 33961781]; DCUN1D5 (IntAct/BioGRID) [PMID 28514442, 33961781]; DDRGK1 (IntAct/BioGRID) [PMID 28514442].
PACC1 interacts with DEGS1 (IntAct/BioGRID) [PMID 28514442]; EIF2B2 (BioGRID) [PMID 33961781]; EIF2B3 (IntAct/BioGRID) [PMID 28514442, 33961781]; EIF2B4 (IntAct/BioGRID) [PMID 28514442, 33961781]; EIF2B5 (IntAct/BioGRID) [PMID 28514442, 33961781]; ENPP6 (BioGRID) [PMID 26186194]; ERICH5 (IntAct/BioGRID) [PMID 28514442]; FAM114A2 (IntAct/BioGRID) [PMID 28514442, 33961781]; GBF1 (IntAct/BioGRID) [PMID 28514442, 33961781]; GHDC (IntAct/BioGRID) [PMID 28514442]; GLMN (IntAct/BioGRID) [PMID 28514442, 33961781]; GLRA2 (BioGRID) [PMID 26186194]; GNA13 (IntAct/BioGRID) [PMID 28514442]; GNB2 (IntAct/BioGRID) [PMID 28514442]; GNB4 (IntAct/BioGRID) [PMID 28514442]; GNPAT (IntAct/BioGRID) [PMID 28514442, 33961781]; GPD2 (IntAct/BioGRID) [PMID 28514442]; HCCS (IntAct/BioGRID) [PMID 28514442, 33961781]; HEATR3 (IntAct/BioGRID) [PMID 28514442, 33961781]; HLA-C (BioGRID) [PMID 26186194]; HLA-DRA (BioGRID) [PMID 26186194, 33961781]; HTR3C (BioGRID) [PMID 26186194]; IPO11 (IntAct/BioGRID) [PMID 28514442, 33961781]; IPO7 (IntAct/BioGRID) [PMID 28514442, 33961781]; IPO9 (IntAct/BioGRID) [PMID 28514442, 33961781].
PACC1 interacts with KIF14 (IntAct/BioGRID) [PMID 28514442, 33961781]; KNTC1 (IntAct/BioGRID) [PMID 28514442, 33961781]; MCOLN3 (BioGRID) [PMID 26186194]; MIGA1 (IntAct/BioGRID) [PMID 28514442, 33961781]; MMS22L (IntAct/BioGRID) [PMID 28514442]; MPZL1 (IntAct/BioGRID) [PMID 28514442, 33961781]; MTCH2 (IntAct/BioGRID) [PMID 28514442, 33961781]; MTOR (IntAct/BioGRID) [PMID 28514442, 33961781]; MZT2B (IntAct/BioGRID) [PMID 28514442, 33961781]; NAXD (BioGRID) [PMID 33961781]; NCAPG (BioGRID) [PMID 33961781]; NOP9 (IntAct/BioGRID) [PMID 28514442, 33961781]; NR2F2 (IntAct/BioGRID) [PMID 28514442, 33961781]; NRAS (IntAct/BioGRID) [PMID 28514442]; NRSN1 (BioGRID) [PMID 33961781]; NUP155 (IntAct/BioGRID) [PMID 28514442]; NUP160 (IntAct/BioGRID) [PMID 28514442]; PBXIP1 (IntAct/BioGRID) [PMID 28514442, 33961781]; PCYT1A (IntAct/BioGRID) [PMID 28514442, 33961781]; PDE2A (BioGRID) [PMID 33087821]; PI4K2A (IntAct/BioGRID) [PMID 28514442, 33961781]; PLLP (IntAct/BioGRID) [PMID 32296183]; PLP2 (IntAct/BioGRID) [PMID 32296183]; PPP2R5E (IntAct/BioGRID) [PMID 28514442, 33961781]; PRAF2 (IntAct/BioGRID) [PMID 28514442].
PACC1 interacts with PWP2 (IntAct/BioGRID) [PMID 28514442, 33961781]; QSOX2 (BioGRID) [PMID 33961781]; RAB9B (IntAct/BioGRID) [PMID 28514442, 33961781]; RABGAP1 (IntAct/BioGRID) [PMID 28514442, 33961781]; RANBP6 (IntAct/BioGRID) [PMID 28514442, 33961781]; RAP1B (IntAct/BioGRID) [PMID 28514442, 33961781]; RBM14 (IntAct/BioGRID) [PMID 28514442, 33961781]; RDH14 (IntAct/BioGRID) [PMID 28514442, 33961781]; RINT1 (IntAct/BioGRID) [PMID 28514442, 33961781]; RRP1 (IntAct/BioGRID) [PMID 28514442]; SAAL1 (IntAct/BioGRID) [PMID 28514442, 33961781]; SACM1L (BioGRID) [PMID 33961781]; SEC22A (IntAct/BioGRID) [PMID 32296183]; SGPL1 (IntAct/BioGRID) [PMID 28514442, 33961781]; STAG1 (IntAct/BioGRID) [PMID 28514442]; STAT3 (IntAct/BioGRID) [PMID 28514442]; STX7 (BioGRID) [PMID 33961781]; TBC1D15 (IntAct/BioGRID) [PMID 28514442, 33961781]; TBRG4 (IntAct/BioGRID) [PMID 28514442, 33961781]; TGOLN2 (BioGRID) [PMID 35696571]; THADA (IntAct/BioGRID) [PMID 28514442, 33961781]; TMEM147 (IntAct/BioGRID) [PMID 28514442, 32296183, 33961781]; TMEM222 (IntAct/BioGRID) [PMID 28514442, 33961781]; TMEM38B (IntAct/BioGRID) [PMID 28514442, 33961781]; TMEM68 (IntAct/BioGRID) [PMID 28514442, 33961781].
PACC1 interacts with TNPO1 (BioGRID) [PMID 33961781]; TNPO2 (IntAct/BioGRID) [PMID 28514442, 33961781]; TNPO3 (IntAct/BioGRID) [PMID 28514442, 33961781]; TRIM67 (BioGRID) [PMID 36215168]; TSPAN5 (BioGRID) [PMID 26186194]; TTYH3 (IntAct/BioGRID) [PMID 28514442, 33961781]; TUBGCP2 (IntAct/BioGRID) [PMID 28514442, 33961781]; UFL1 (IntAct/BioGRID) [PMID 28514442, 33961781]; USP22 (IntAct/BioGRID) [PMID 28514442, 33961781]; USP30 (IntAct/BioGRID) [PMID 28514442, 33961781]; VAC14 (BioGRID) [PMID 33961781]; VAMP3 (IntAct/BioGRID) [PMID 28514442, 33961781]; WDR3 (IntAct/BioGRID) [PMID 28514442, 33961781]; XPO4 (IntAct/BioGRID) [PMID 28514442, 33961781]; XPO7 (IntAct/BioGRID) [PMID 28514442, 33961781]; ZACN (BioGRID) [PMID 26186194]; ZWILCH (IntAct/BioGRID) [PMID 28514442, 33961781].